# BIOCARTA_RNAPOL3_PATHWAY

Organism: Homo sapiens
Source: MSigDB C2, Enrichment Map gene sets

Genes (6):
- GTF3C3 (general transcription factor IIIC subunit 3)
- SSB (small RNA binding exonuclease protection factor La)
- GTF3C5 (general transcription factor IIIC subunit 5)
- GTF3C1 (general transcription factor IIIC subunit 1)
- TBP (TATA-box binding protein)
- BRF1 (BRF1 general transcription factor IIIB subunit)
